# phosphorylation (GO:0016310)

Organism: Caenorhabditis elegans
Source: WormEnrichr library GO Biological Process 2018
Set type: genes annotated to a Gene Ontology biological process

Genes (96):
- ckk-1 (Calcium/calmodulin-dependent protein kinase kinase)
- R11F4.1 (putative glycerol kinase)
- clpf-1 (Clp1 C-terminal domain-containing protein;Protein clpf-1)
- sax-1 (Serine/threonine-protein kinase sax-1)
- vps-15 (non-specific serine/threonine protein kinase)
- pkc-1 (Protein kinase C;Protein kinase C-like 1B)
- kin-29 (Serine/threonine-protein kinase kin-29)
- age-1 (Phosphatidylinositol 3-kinase age-1)
- C13B9.2 (glycerate kinase type-2 family protein)
- cdk-14 (Protein kinase domain-containing protein)
- pig-1 (Maternal embryonic leucine zipper kinase)
- pek-1 (Eukaryotic translation initiation factor 2-alpha kinase pek-1)
- R04A9.7 (Non-specific serine/threonine protein kinase)
- ksr-2 (Kinase suppressor of Ras B)
- ksr-1 (Kinase suppressor of Ras A)
- dgk-1 (Diacylglycerol kinase)
- txt-2 (non-specific serine/threonine protein kinase)
- cdk-5 (Cyclin-dependent-like kinase 5)
- cdk-8 (Cyclin-dependent kinase 8)
- pct-1 (Cyclin-dependent kinase 17)
- C55B6.1 (Carbohydrate kinase FGGY C-terminal domain-containing protein;Glycerol kinase)
- nsy-1 (Mitogen-activated protein kinase kinase kinase nsy-1;mitogen-activated protein kinase kinase kinase)
- dyf-18 (Protein kinase domain-containing protein)
- sgk-1 (Serine/threonine-protein kinase sgk-1)
- zyg-8 (Serine/threonine-protein kinase zyg-8)
- air-2 (Aurora/IPL1-related protein kinase 2)
- aak-2 (5'-AMP-activated protein kinase catalytic subunit alpha-2)
- aak-1 (5'-AMP-activated protein kinase catalytic subunit alpha-1)
- par-4 (Serine/threonine-protein kinase par-4)
- nimk-1 (non-specific serine/threonine protein kinase)
- svh-2 (Tyrosine-protein kinase receptor svh-2)
- sad-1 (Serine/threonine kinase SAD-1)
- jkk-1 (Dual specificity mitogen-activated protein kinase kinase jkk-1)
- wts-1 (Serine/threonine-protein kinase WARTS homolog)
- F23C8.8 (Protein kinase domain-containing protein)
- R08D7.7 (putative sugar kinase R08D7.7)
- Y43D4A.6 (non-specific serine/threonine protein kinase)
- F07A11.5 (Ribokinase)
- cdk-1 (Cyclin-dependent kinase 1)
- kin-33 (Protein kinase domain-containing protein;non-specific serine/threonine protein kinase)
- mak-1 (MAP kinase-activated protein kinase mak-1)
- unc-82 (Protein kinase domain-containing protein)
- unc-43 (Calcium/calmodulin-dependent protein kinase II association-domain domain-containing protein;Calcium/calmodulin-dependent protein kinase type II)
- phkb-1 (Phosphorylase b kinase regulatory subunit)
- pink-1 (Serine/threonine-protein kinase pink-1, mitochondrial)
- pgk-1 (putative phosphoglycerate kinase)
- akt-2 (Serine/threonine-protein kinase akt-2)
- dkf-2 (Serine/threonine-protein kinase dkf-2)
- tlk-1 (Protein kinase domain-containing protein;Serine/threonine-protein kinase tousled-like 1)
- egl-15 (Myoblast growth factor receptor egl-15;receptor protein-tyrosine kinase)
- cdk-12 (Cyclin-dependent kinase 12)
- lit-1 (Serine/threonine kinase NLK)
- K02E10.7 (Protein kinase domain-containing protein)
- unc-51 (Serine/threonine-protein kinase unc-51)
- cmk-1 (Calcium/calmodulin-dependent protein kinase type 1)
- mlk-1 (Mitogen-activated protein kinase kinase kinase mlk-1)
- tag-344 (Protein kinase domain-containing protein)
- jnk-1 (Stress-activated protein kinase jnk-1)
- cdkl-1 (Cyclin-dependent kinase-like 1;cyclin-dependent kinase)
- clk-1 (NADPH-dependent 3-demethoxyubiquinone 3-hydroxylase, mitochondrial)
- chk-1 (Serine/threonine-protein kinase chk-1)
- pmk-1 (Mitogen-activated protein kinase pmk-1)
- let-363 (Target of rapamycin homolog)
- spk-1 (Serine/threonine-protein kinase spk-1)
- efk-1 (Eukaryotic elongation factor 2 kinase)
- kin-1 (cAMP-dependent protein kinase catalytic subunit)
- par-1 (Serine/threonine-protein kinase par-1)
- F21D5.5 (uncharacterized protein)
- F28C10.3 (Protein kinase domain-containing protein)
- mbk-2 (Dual specificity tyrosine-phosphorylation-regulated kinase mbk-2)
- cdk-9 (putative cyclin-dependent kinase 9)
- let-502 (Rho-associated protein kinase let-502)
- cdk-7 (Cyclin-dependent kinase 7)
- max-2 (Serine/threonine-protein kinase max-2;non-specific serine/threonine protein kinase)
- sphk-1 (Sphingosine kinase 1)
- phka-1 (Phosphorylase b kinase regulatory subunit;putative phosphorylase b kinase regulatory subunit alpha)
- kin-34 (non-specific serine/threonine protein kinase)
- ZK524.4 (SNF-related serine/threonine-protein kinase)
- pdk-1 (3-phosphoinositide-dependent protein kinase 1)
- F52C12.6 (Protein kinase domain-containing protein;non-specific serine/threonine protein kinase)
- mpk-1 (Mitogen-activated protein kinase mpk-1)
- sek-1 (Dual specificity mitogen-activated protein kinase kinase sek-1)
- hpo-11 (Protein kinase domain-containing protein)
- ZK938.3 (ATPase AAA-type core domain-containing protein)
- cdk-4 (Cyclin-dependent kinase 4 homolog)
- sel-5 (Serine/threonine-protein kinase sel-5)
- cye-1 (G1/S-specific cyclin-E)
- famk-1 (Extracellular serine/threonine protein kinase CeFam20)
- akt-1 (Serine/threonine-protein kinase akt-1)
- mom-4 (Mitogen-activated protein kinase kinase kinase mom-4)
- plk-1 (Serine/threonine-protein kinase plk-1)
- air-1 (Aurora kinase)
- cdk-2 (Cyclin-dependent kinase 2;cyclin-dependent kinase)
- prpf-4 (Serine/threonine-protein kinase PRP4 homolog)
- kin-3 (Casein kinase II subunit alpha)
- vps-34 (Phosphatidylinositol 3-kinase catalytic subunit type 3)
